# cited2

Organism: Homo sapiens
Source: Harmonizome dataset GeneRIF Biological Term Annotations
Set type: biological term
Association: gene-biological term associations from literature-supported statements describing functions of genes
Measurement: association by literature curation

Cbp/p300-interacting transactivator, with Glu/Asp-rich carboxy-terminal domain, 2. The protein encoded by this gene inhibits transactivation of HIF1A-induced genes by competing with binding of hypoxia-inducible factor 1-alpha to p300-CH1. Mutations in this gene are a cause of cardiac septal defects. Alternatively spliced transcript variants encoding multiple isoforms have been observed for this gene. [provided by RefSeq, May 2012] (NCBI Entrez Gene Database, 10370)

Genes (12):
CITED2, HNF4A, MMP9, NCOR2, NODAL, PBX1, PITX2, PPARA, PPARG, TP53, TSG101, VEGFA
